# Prostate_Svensson06_genes

Organism: Homo sapiens
Source: GeneSigDB
Tissue: Prostate
Study organism: Human
Platform: affy_U133Plus2
Source paper: PMID 17076557, Figure31

Figure 3. Expression Profiles of Classifying Genes: 62 genes that were present in more than 20% of the 500 repeated assessments with 34 patients in the training set of the classifier

Genes (57):
RNF103, FASTK, GMPR, GPR135, CYP11B2, DHRS1, CASP1, FBXO11, POFUT2, WHRN, PSG6, KDM6B, OR7A17, UNKL, CDH10, BCL11A, ADCK2, DROSHA, IL10, RPS10P2, NCKAP1, ST20, AC073995.2, NECAB3, EPHA3,
TGM5, RASSF2, SFTPB, TMPRSS2, ALKBH4, PDE3B, RP11-706O15.7, ANKRD34C, TMEM59, HNMT, PLCG1, BCKDHA, FFAR2, MAZ, SLC25A13, KCTD17, BCL3, CDK14, BRAP, FUT5, AC093668.1, ICAM1, STX7, TOX3, AC008175.1,
TECPR2, MME, ATF1, VPS26A, NIPBL, GHSR, TTC38
